Relations of Homo sapiens TCL1A in curated interaction databases, through Pathway Commons

TCL1A interacts with ABL1 (IntAct) [PMID 27229929]; AKT1 (BIND/IntAct/BioGRID/HPRD) [PMID 10983986, 11707444, 12009899, 19770358, 25416956, 25910212 and 4 more]; AKT2 (BIND/BioGRID/HPRD) [PMID 10983986, 11707444]; AKT3 (BIND/BioGRID/HPRD) [PMID 11707444]; ANAPC4 (BioGRID) [PMID 33961781]; ATM (BioGRID) [PMID 22065599]; BTK (BioGRID) [PMID 36736316]; CADPS (IntAct/BioGRID) [PMID 25416956, 31515488, 32296183]; CALCOCO2 (IntAct/BioGRID/HPRD) [PMID 16189514, 21516116, 25416956, 31515488, 32296183, 33961781]; CARD9 (IntAct/BioGRID) [PMID 25416956, 32296183]; CASP8AP2 (BioGRID) [PMID 32296183]; CCDC13 (IntAct/BioGRID) [PMID 32296183]; CEP55 (IntAct/BioGRID) [PMID 25416956, 27107012]; DDIT4L (IntAct/BioGRID) [PMID 32296183]; DNMT3A (IntAct/BioGRID) [PMID 25416956, 31515488, 32296183, 33961781]; DNMT3B (BioGRID) [PMID 33961781]; EP300 (IntAct/DIP/BioGRID) [PMID 19064921]; FLACC1 (IntAct/BioGRID) [PMID 25416956]; FOS (IntAct/DIP/BioGRID) [PMID 19064921]; GOLGA2 (IntAct/BioGRID) [PMID 25416956, 27107012, 32296183]; H2AC25 (BioGRID/HPRD) [PMID 16189514]; HSPA4 (BioGRID) [PMID 23160471]; INCA1 (IntAct/BioGRID) [PMID 32296183]; JUN (IntAct/DIP/BioGRID) [PMID 19064921]; JUNB (IntAct/DIP/BioGRID) [PMID 19064921].
TCL1A interacts with KLHL24 (BioGRID) [PMID 33961781]; KLHL42 (BioGRID) [PMID 33961781]; LNX1 (IntAct/BioGRID) [PMID 32296183]; LNX2 (IntAct/BioGRID) [PMID 27107012]; LSM3 (IntAct/BioGRID) [PMID 25416956, 32296183]; METAP1 (BioGRID) [PMID 33961781]; NFKBIA (IntAct/BioGRID) [PMID 32296183]; NFKBID (IntAct/BioGRID) [PMID 32296183]; NIF3L1 (IntAct/BioGRID) [PMID 32296183]; NTAQ1 (IntAct/BioGRID) [PMID 27107012, 32296183]; ODR4 (BioGRID) [PMID 33961781]; PCDHA4 (BioGRID) [PMID 33961781]; PCDHGA10 (BioGRID) [PMID 33961781]; PGP (BioGRID) [PMID 33961781]; PNPT1 (BioGRID) [PMID 33961781]; PPP1R13B (IntAct/BioGRID) [PMID 32296183]; PRTFDC1 (IntAct/BioGRID) [PMID 25416956, 32296183]; R3HDM1 (BioGRID) [PMID 33961781]; REL (IntAct/BioGRID) [PMID 32296183]; TAX1BP1 (IntAct/BioGRID) [PMID 32296183]; TCF4 (IntAct/BioGRID) [PMID 25416956]; TEPSIN (IntAct/BioGRID) [PMID 32296183]; TNKS (IntAct/BioGRID) [PMID 32296183]; TP53BP2 (IntAct/BioGRID) [PMID 25416956]; TRAF1 (IntAct/BioGRID) [PMID 25416956, 27107012, 32296183].
TCL1A interacts with TRAF2 (IntAct/BioGRID) [PMID 32296183]; TRMT61A (IntAct/BioGRID) [PMID 32296183]; TSC22D4 (BioGRID) [PMID 33961781]; TTC33 (IntAct/BioGRID) [PMID 25416956, 31515488, 32296183]; TXLNA (IntAct/BioGRID) [PMID 25416956, 32296183, 33961781]; TXLNB (IntAct/BioGRID) [PMID 25416956]; TXLNG (BioGRID) [PMID 33961781]; UFSP2 (BioGRID) [PMID 33961781]; WDR47 (IntAct/BioGRID) [PMID 25416956].
TCL1A is in a complex with AKT1 (CORUM) [PMID 10983986]; AKT2 (CORUM) [PMID 10983986].